Bach1 (BTB and CNC homology 1, basic leucine zipper transcription factor 1)
Mus musculus, RegNetwork

Targets (751):
Bag3, Pou4f3, Plec, Hook2, Syncrip, Tubb6, Onecut1, 9130024F11Rik, mmu-miR-465c-5p, 4932413F04Rik, Fam184a, Psmd12, Skida1, Mir2137, Lepr, mmu-miR-494-3p, 1700061I17Rik, Mir3971, Slc4a4, mmu-let-7f-1-3p, mmu-miR-212-3p, Neurod1, mmu-miR-30d-3p, Rbm27, mmu-miR-361-3p,
Mir1956, Tnr, Creb3, mmu-miR-5109, Mir1961, Dagla, Smad9, Ppm1a, Max, mmu-miR-654-5p, Mir453, mmu-miR-615-5p, Ecm1, mmu-miR-9-3p, Met, Mir5113, Ppl, Gnat2, Apol7d, Igf1r, Prss22, Ubxn4, mmu-miR-496a-3p, Mir328, mmu-miR-465b-5p,
Stoml2, Tyr, Mmp3, Epdr1, mmu-miR-216a-5p, mmu-miR-1247-5p, Pnlip, mmu-miR-669o-3p, Col5a1, Ndufa8, mmu-miR-201-3p, Ccdc162, Ubc, Atox1, Pfkfb4, Bdnf, Alox5, 1600014C23Rik, mmu-let-7i-5p, Ngf, Gtf2h3, mmu-miR-208a-5p, mmu-miR-30c-2-3p, Gm5089, mmu-miR-1298-5p,
Hoxc5, mmu-miR-3096a-3p, Mir1192, Eml3, Bcas3os1, Cmas, Mir105, mmu-miR-181b-5p, Pir, Slc25a11, mmu-miR-132-5p, 1700067G17Rik, Slc35e4, Tmem209, 4933412O06Rik, Lamc1, Six4, F2rl2, Asah2, Atosb, Prx, Sprr1a, Mirg, mmu-miR-3097-3p, mmu-miR-201-5p,
Mirt2, mmu-miR-3069-3p, Sqstm1, Cnbp, Dema1, mmu-miR-181b-2-3p, Ddr1, Llgl2, Tprg1, mmu-miR-1934-5p, Gm5820, Prlr, D730001G18Rik, mmu-miR-466l-3p, Map7d1, Nr0b1, Gdnf, Sertad4, Spaca4, Ptgs1, Olfm2, mmu-miR-547-5p, Gm3336, Hs3st3b1, mmu-miR-29a-3p,
Ereg, Elf5, Rps6ka4, mmu-miR-449b, mmu-miR-465a-3p, Dctn2, Dlg2, mmu-miR-30c-5p, Mir485, mmu-miR-449a-5p, Pcdh15, Zeb2os, mmu-miR-679-3p, mmu-miR-212-5p, Mir3969, Serpinb7, Zfp36, mmu-miR-129-5p, Tnfaip8l3, Nptx2, mmu-miR-187-5p, Gse1, Pde4a, Mtss1, Pmch,
Nedd8, Krt14, Map3k14, mmu-miR-494-5p, Scn1b, Mir6342, Mir599, mmu-miR-802-5p, mmu-miR-547-3p, mmu-miR-875-3p, Mir669n, mmu-miR-1193-3p, mmu-miR-679-5p, Rtcb, mmu-miR-653-5p, A330093E20Rik, mmu-let-7d-5p, mmu-miR-130a-3p, Smad1, Brd4, 2610528J11Rik, Prok2, Or52l1, Slc9a5, Clu,
Krt16, Mfsd11, Trex1, Itpkc, mmu-miR-23b-3p, D330050I16Rik, Mir669i, Armcx3, Nrg2, Hspbap1, mmu-let-7a-1-3p, Hoxa10, Fam180a, Slc40a1, Zfp462, Cacng7, mmu-miR-3067-3p, Card10, Gm19303, Vgf, Rarg, Nacc2, mmu-miR-181a-5p, mmu-miR-466n-3p, Itga7,
Pate1, Fgfrl1, Mir6414, Gigyf2, Itm2b, mmu-miR-329-3p, Phospho1, Prkar2a, Trerf1, Sec24d, Gm9767, mmu-miR-1957a, Tg, Klk9, Polr2h, Hars1, Actc1, Tmem131l, mmu-miR-668-5p, mmu-miR-3106-5p, Nfix, Rad51ap2, Erc2, Dhx16, Zyx,
Zfp362, Slc6a8, Ddx17, Ppp1r18, Epb41l1, mmu-miR-129-1-3p, Ltbp2, Sema4c, Zc2hc1c, Ppp4r4, Uts2, S100a4, Vasp, Setd1a, mmu-miR-465c-3p, Anxa10, mmu-miR-380-5p, mmu-miR-376a-3p, mmu-miR-376a-5p, mmu-miR-154-3p, Necab1, mmu-miR-770-3p, Gsk3a, Smim15, mmu-miR-1930-3p,
Banf1, Kif12, mmu-miR-23b-5p, mmu-miR-3064-3p, Adam23, 5730405O15Rik, Pyy, Lamc2, mmu-miR-466g, Smg5, mmu-miR-3084-3p, Xirp2, mmu-miR-376b-5p, mmu-miR-667-5p, mmu-miR-125b-1-3p, mmu-miR-190a-5p, Mir3475, Ankrd13b, Prkd2, Crk, Lsp1, Psma5, mmu-miR-30b-5p, Mir6362, Klf4,
Ngef, mmu-miR-146a-3p, Ssc5d, 6430571L13Rik, Pcbp1, Rab3d, Mast2, Synpo, Rnd3, H2-DMa, Eps8l3, Col7a1, mmu-miR-297a-5p, Shisal1, Mrtfa, Wdr73, Mafg, mmu-miR-669h-5p, Klhl30, mmu-miR-677-5p, Hnrnpd, mmu-miR-30b-3p, mmu-miR-875-5p, mmu-miR-384-5p, Scarna13,
Il13ra2, Kremen1, Acadvl, 1700003M07Rik, mmu-miR-297a-3p, mmu-miR-468-3p, Manf, Pfn4, Shc3, Fbxo10, mmu-miR-3081-5p, Mir146, BC031353, Mir5129, Has2os, Mir3473b, Lad1, Atp1b1, Gba2, 4933432I03Rik, Egr2, Siah2, mmu-miR-1965, Taf10, Cbln1,
Cdip1, Neu2, mmu-miR-16-1-3p, Glyr1, mmu-miR-29b-3p, mmu-let-7i-3p, Psmc2, mmu-miR-5615-5p, Camk4, Sh3bgrl3, Mir5114, Cxcr6, mmu-miR-1930-5p, Npb, mmu-miR-758-3p, Ppm1e, Lrrc49, Morrbid, mmu-miR-382-3p, Cldn25, mmu-miR-667-3p, Rbm46os, Cab39, mmu-miR-489-3p, mmu-miR-300-5p,
mmu-miR-365-1-5p, mmu-miR-299b-5p, Col6a1, Rassf4, mmu-miR-216a-3p, Tubb3, Ucn2, Aldoa, Mir5133, Arhgap22, mmu-miR-3105-5p, Il7r, mmu-miR-328-5p, Ca10, mmu-miR-500-3p, Wdr47, Ercc1, mmu-miR-465b-3p, Mlh1, Fam131c, Tnfrsf8, mmu-miR-323-3p, Cirbp, Camk2g, Tubgcp2,
Capza1, mmu-miR-3094-5p, Clic1, Septin9, mmu-miR-5627-5p, mmu-miR-134-3p, mmu-miR-5615-3p, Bcar1, Mir496a, Myh14, Il1rap, Cldn18, mmu-miR-133b-5p, Boc, Ets1, mmu-miR-132-3p, Prss36, mmu-miR-615-3p, mmu-miR-130a-5p, mmu-miR-1197-3p, Lrrtm3, mmu-miR-496a-5p, Stat5b, Hectd3, Lhx8,
Mir505, mmu-miR-3101-5p, Gm4791, mmu-miR-551b-3p, Tac1, mmu-miR-6416-3p, Gm19619, mmu-miR-30d-5p, mmu-miR-323-5p, Mir195b, Zswim7, Smdt1, Bsdc1, Mir1951, mmu-miR-669o-5p, Mbnl1, Mideas, mmu-miR-673-3p, Mir5100, mmu-miR-466l-5p, Gclc, Camkv, 1810018F18Rik, mmu-miR-1966-3p, Plp2,
Mir1906-1, mmu-miR-208a-3p, mmu-miR-376c-3p, mmu-miR-154-5p, mmu-miR-1935, Fibin, 2200002D01Rik, Bcap31, Stmn4, Lmna, Prkch, mmu-miR-3064-5p, Spata18, S100a2, mmu-miR-465a-5p, mmu-miR-361-5p, mmu-miR-3094-3p, Ddx3x, Olr1, Pcdhga9, mmu-miR-3084-5p, E2f6, Igsf9, Zbtb8os, mmu-miR-1193-5p,
Kcnmb2, Gm20172, Setd1b, Nfkb2, mmu-miR-500-5p, Krtap12-21, mmu-miR-505-3p, Sp8, 6430548M08Rik, mmu-miR-3105-3p, mmu-miR-505-5p, Ssh2, Gm12992, Gm10865, Ptprv, Acvr1, mmu-miR-1966-5p, mmu-miR-6416-5p, mmu-miR-680, Adcy8, Dnajb5, Ciao1, Cdca8, Adprs, mmu-miR-669m-3p,
mmu-miR-669m-5p, Lzts2, 4930404I05Rik, Hs3st2, mmu-miR-5129-3p, mmu-miR-466h-3p, Cldn10, Abcb6, mmu-miR-149-3p, Etnk2, Prrg3, Atpaf2, Dus2, Cnppd1, mmu-miR-196a-1-3p, Gorasp1, Rnf34, Loxl3, mmu-miR-15a-3p, Fth1, mmu-miR-3069-5p, mmu-miR-1929-3p, Mme, Plekhg4, mmu-miR-216b-5p,
Traf3, Rab11fip2, Mir767, Shank1, Rin1, Mir6375, Mir615, Kdm2b, mmu-miR-125b-2-3p, Alx1, Fam184b, Mmrn2, Coq8b, 3100003L05Rik, Mid1, Kcnh3, 1700045I19Rik, mmu-miR-449a-3p, Adcyap1, mmu-miR-329-5p, Wnt10b, Itga5, Rbms1, Arpp21, mmu-miR-1197-5p,
Hoxa5, Mir1966, Ltb4r2, Plekha4, mmu-miR-15a-5p, Ift27, Flnc, Cblif, Frmpd3, mmu-miR-134-5p, Gast, Enah, Bmpr1b, mmu-miR-485-3p, Tinagl1, Ocel1, mmu-miR-5129-5p, Mrpl53, mmu-let-7d-3p, Sit1, Dmkn, mmu-miR-485-5p, Slc23a3, Grip1, mmu-miR-16-5p,
mmu-miR-149-5p, Nras, Ldb3, mmu-miR-365-2-5p, Tmem59l, Dhrs3, Il17a, Cpa6, Trib1, Col2a1, Wdr24, Nr0b2, Vit, Slc25a45, mmu-miR-196a-5p, Mir154, mmu-miR-206-3p, mmu-miR-673-5p, 4632428C04Rik, Stum, mmu-miR-146a-5p, Mapre2, Tsr1, Mir802, mmu-miR-181a-2-3p,
Klk14, Septin5, Eif4e, Krt15, mmu-miR-365-3p, Mir3069, mmu-miR-654-3p, Smad5, Dand5, mmu-miR-495-3p, Dclre1b, 4930488B22Rik, mmu-miR-380-3p, Mir668, Prnp, Nrarp, Rock2, Sharpin, mmu-miR-1247-3p, Cul3, mmu-miR-770-5p, mmu-miR-449c-3p, mmu-miR-29a-5p, Or52b2, mmu-miR-802-3p,
Dll4, mmu-miR-33-3p, Mir6387, BC037034, mmu-miR-466n-5p, Limch1, 4732471J01Rik, mmu-miR-299b-3p, Mir3081, Il5ra, mmu-miR-1929-5p, Nrn1l, Rps2, Xpo1, mmu-miR-3101-3p, Mir3470b, mmu-miR-1934-3p, Cerk, Itm2a, D930048N14Rik, Tkfc, Trmt9b, A330102I10Rik, Wrnip1, mmu-miR-3067-5p,
Rab34, St14, 5430428K19Rik, A330041J22Rik, Jpt1, Prob1, Mir5131, Grik5, mmu-miR-328-3p, S100a3, Krtap12-1, Bach1, Gabarapl1, Axl, Mir382, A730020M07Rik, BC028528, Apoc3, Il11, mmu-miR-29b-1-5p, Il1rn, mmu-miR-468-5p, Mir706, Pkm, Des,
mmu-miR-653-3p, Ubald1, mmu-miR-489-5p, mmu-miR-382-5p, Satb1, Csf3, Mir1946a, Nmb, mmu-miR-495-5p, mmu-miR-27b-3p, Mir6374, Oxct2b, Unk, mmu-miR-376c-5p, Phc2, mmu-miR-466h-5p, Rcan1, Vav3, Neurl1a, mmu-miR-677-3p, Bicdl1, Klc1, Lce1d, Cwf19l2, Mir6405,
mmu-miR-5627-3p, Pcsk6, Adnp, Mir682, Sdr16c5, Hic1, mmu-miR-668-3p, mmu-miR-669h-3p, Ndrg2, 5830428M24Rik, Slc6a5, mmu-miR-9-5p, Wipi2, mmu-miR-187-3p, Tubb2a, Gm14137, Ccser2, Mir134, 9130209A04Rik, AU040320, Ubxn8, Mir688, Nhsl3, mmu-miR-206-5p, Tjp2,
mmu-miR-27b-5p, Snora64, mmu-miR-3097-5p, mmu-miR-758-5p, Ddx3y, Npas4, 1700066B17Rik, mmu-let-7f-5p, Vegfc, Or6b1, Slc24a2, Tmem151a, mmu-miR-1298-3p, mmu-miR-33-5p, Phactr1, mmu-miR-3106-3p, Sgk1, Srpx2, Camk2n1, Stbd1, St8sia5, mmu-miR-692, Mir6376, Tox4, mmu-miR-376b-3p,
Tbk1, Has1, mmu-miR-125b-5p, Usp53, Akt3, Dysf, Tex53, Slc47a1, Ghitm, Nr1i3, 4930573O16Rik, Dusp13, mmu-miR-449c-5p, mmu-let-7a-5p, mmu-miR-3081-3p, mmu-miR-216b-3p, Eef1a1, mmu-miR-133b-3p, Mir5124a, Efcab15, mmu-miR-190a-3p, Mir6357, Crhbp, mmu-miR-384-3p, mmu-miR-3096a-5p,
Mir6353
